Bloom syndrome
Xenopus laevis, Alliance of Genome Resources disease annotations

A syndrome characterized by sun sensitivity, short stature, predisposition to the development of cancer and genomic instability.

Identifier: DOID:2717
Synonyms: BLM; BLM-RELATED CONDITION; Bloom's syndrome; Bloom-Torre-Machacek syndrome; BLS; BS
Parent terms: is a autosomal recessive disease; is a DNA Repair-Deficiency Disorders; is a Microcephaly, Growth Restriction, and Increased Sister Chromatid Exchange
Evidence codes: IEA electronic annotation

Associated genes (2):
- blm.S (Bloom syndrome RecQ like helicase S homeolog): implicated via orthology, IEA based on BLM (Hsa)
- blm.L (Bloom syndrome RecQ like helicase L homeolog): implicated via orthology, IEA based on BLM (Hsa)
